C9orf50 (Homo sapiens): relations recorded in curated interaction databases

C9orf50 interacts with PPP1CC (IntAct/BioGRID) [PMID 21382349].